Gene list: mutase
Organism: Homo sapiens
Source: Harmonizome dataset GeneRIF Biological Term Annotations
Set type: biological term
Association: gene-biological term associations from literature-supported statements describing functions of genes
Measurement: association by literature curation

Genes (7):
- BPGM (bisphosphoglycerate mutase)
- MDM2 (MDM2 proto-oncogene)
- MMAA (metabolism of cobalamin associated A)
- MMAB (metabolism of cobalamin associated B)
- MMUT (methylmalonyl-CoA mutase)
- PGAM1 (phosphoglycerate mutase 1)
- TIAM1 (TIAM Rac1 associated GEF 1)
